Organism: Dictyostelium discoideum
Source: Gene Ontology annotations
Aspect: biological process
Evidence codes: IEA electronic annotation

Genes annotated directly: involved in, IEA (15):
- DDB_G0270074 (hypothetical protein)
- DDB_G0286533 (hypothetical protein)
- DDB_G0292746 (patatin family protein)
- DDB_G0283595 (patatin family protein)
- DDB_G0292110 (patatin family protein)
- DDB_G0288651 (patatin family protein)
- DDB_G0283551 (patatin family protein)
- DDB_G0283553 (patatin family protein)
- DDB_G0268346 (patatin family protein)
- DDB_G0288005 (patatin family protein)
- DDB_G0292340 (patatin family protein)
- DDB_G0274499 (patatin family protein)
- DDB_G0289349 (patatin family protein)
- plaA (calcium-independent PLA2)
- DDB_G0290225 (patatin family protein)

Further genes annotated to more specific terms (68):
abcD1, abcD2, abcD3, abhd, acoA, adhfe1, auh, dcd2A, dcd2B, DDB_G0270990, DDB_G0271340, DDB_G0271730, DDB_G0271866, DDB_G0272785, DDB_G0272807, DDB_G0273949, DDB_G0274339, DDB_G0274585, DDB_G0276065, DDB_G0276245, DDB_G0277477, DDB_G0278621, DDB_G0282341, DDB_G0282495, DDB_G0284155,
DDB_G0285519, DDB_G0286669, DDB_G0287281, DDB_G0288735, DDB_G0289147, DDB_G0289259, DDB_G0289729, DDB_G0289733, DDB_G0289839, DDB_G0289993, DDB_G0290085, DDB_G0290557, DDB_G0291354, DDB_G0292402, DDB_G0292774, DDB_G0292858, DDB_G0293354, DDB_G0293542, ech1, echs1, etfa, etfb, gcdh, mfeA, mfeB,
oxct, pccB, plbA, plbB, plbC, plbD, plbE, plbF, plbG, pldA, pldB, pldC, prpD, sglA, sgmA, sgmB, sgmC, sgmD

GO term: lipid catabolic process
The chemical reactions and pathways resulting in the breakdown of lipids, compounds soluble in an organic solvent but not, or sparingly, in an aqueous solvent.
Identifier: GO:0016042
Synonyms: lipid breakdown; lipid catabolism; lipid degradation; lipolysis
Parent terms: is a lipid metabolic process; is a catabolic process
Child terms with annotated genes: fatty acid catabolic process (36); lipopolysaccharide catabolic process (1); phospholipid catabolic process (19); sphingolipid catabolic process (9); glycerolipid catabolic process (16); fatty acid derivative catabolic process (2)
